Organism: Xenopus tropicalis
Source: Gene Ontology annotations
Aspect: biological process
Evidence codes: IEA electronic annotation

Genes annotated directly (3):
- gch1 (GTP cyclohydrolase 1): acts upstream of or within, IEA
- mtr (5-methyltetrahydrofolate-homocysteine methyltransferase): acts upstream of or within, IEA
- qdpr (quinoid dihydropteridine reductase): acts upstream of or within, IEA

Further genes annotated to more specific terms (21):
shmt2 pts mthfd2 aldh1l1 mthfr spr aasdhppt fpgs crb2 gch1l aldh1l2 pcbd1 shmt1 pcbd2 mthfd2l mthfd1l LOC100486206 mthfd1 dhfr mthfs ggh

GO term: pteridine-containing compound metabolic process
The chemical reactions and pathways involving any compound containing pteridine (pyrazino(2,3-dipyrimidine)), e.g. pteroic acid, xanthopterin and folic acid.
Identifier: GO:0042558
Synonyms: pteridine and derivative metabolic process; pteridine and derivative metabolism; pteridine-containing compound metabolism
Parent terms: is a metabolic process
Child terms with annotated genes: folic acid-containing compound metabolic process (18); pteridine-containing compound biosynthetic process (18); pteridine-containing compound catabolic process (3); tetrahydrobiopterin metabolic process (7)
